Structure: Dppppa
Species: Caenorhabditis elegans
Database: WormBase anatomy annotations
Description: Embryonic cell of pedigree Dppppa.
Identifier: WBbt:0006265
Parent terms: is a body wall muscle cell from D lineage; is a embryonic cell; is a DMR muscle

Genes expressed here (3):
- fkh-2 (Forkhead box protein fkh-2): WBPaper00004461
- hlh-1 (Myoblast determination protein 1 homolog): WBPaper00002044
- pha-1 (F-box domain-containing protein;FTH domain-containing protein): WBPaper00002047
